Disease: Gilles de la Tourette syndrome
Species: Mus musculus
Database: Rat Genome Database disease ontology annotations
Description: A tic disorder that is characterized by multiple physical (motor) tics and at least one vocal (phonic) tic present for more than a year.
Identifier: DOID:11119
Synonyms: chronic motor and vocal tic disorder; combined multiple motor and vocal tic disorder; Gilles de la Tourette's disease; Gilles De La Tourette's Syndrome; GTS; Guinon's disease
Parent terms: is a syndrome; is a tic disorder; is a basal ganglia disease; is a Nervous System Heredodegenerative Disorders
Evidence codes: IAGP association of genotype and phenotype; ISO sequence orthology

Genes annotated directly (13):
- Hdc (histidine decarboxylase): IAGP from MouseDO; ISO from CTD; ISO from ClinVar PMID:25741868 | susceptibility, ISO from OMIM
- Slc6a3 (solute carrier family 6 (neurotransmitter transporter, dopamine), member 3): IAGP from MouseDO
- Mecp2 (methyl CpG binding protein 2): ISO from ClinVar PMID:11007980
- Celsr3 (cadherin, EGF LAG seven-pass G-type receptor 3): ISO from ClinVar PMID:25590979
- Sox5 (SRY (sex determining region Y)-box 5): ISO from ClinVar
- Slitrk1 (SLIT and NTRK-like family, member 1): IAGP from MouseDO; ISO from CTD; ISO from OMIM; 1 more
- Met (met proto-oncogene, receptor tyrosine kinase): IAGP from MouseDO
- Tdo2 (tryptophan 2,3-dioxygenase): ISO PMID:8873217
- Baiap2 (brain-specific angiogenesis inhibitor 1-associated protein 2): ISO PMID:15303240
- Drd4 (dopamine receptor D4): susceptibility, ISO PMID:25258183
- Hcn4 (hyperpolarization-activated, cyclic nucleotide-gated K+ 4): ISO PMID:22683190
- Drd3 (dopamine receptor D3): ISO from CTD PMID:10523822
- Drd2 (dopamine receptor D2): ISO PMID:19467315 | treatment, ISO PMID:22876458

Shown not to apply (1):
- Drd4 : no association, ISO PMID:8725747
